Relations of Homo sapiens OR8B8 in MSigDB transcription factor motif sets, through Pathway Commons

OR8B8 has its expression controlled by MEIS1; POU2F1.